# regulation of glycoprotein biosynthetic process

Organism: Macaca mulatta
Source: Gene Ontology annotations
Aspect: biological process
Evidence codes: IBA biological aspect of ancestor; IEA electronic annotation

Any process that modulates the rate, frequency, or extent of the chemical reactions and pathways resulting in the formation of a glycoprotein, a protein that contains covalently bound glycose (i.e. monosaccharide) residues; the glycose occurs most commonly as oligosaccharide or fairly small polysaccharide but occasionally as monosaccharide.

Genes annotated directly (3):
- ACER2 (alkaline ceramidase 2): involved in, IEA
- CCDC134 (coiled-coil domain containing 134): involved in, IBA; IEA
- GATA1 (GATA binding protein 1): involved in, IEA

Further genes annotated to more specific terms (22):
- GDPD5 (glycerophosphodiester phosphodiesterase domain containing 5)
- ITM2C (integral membrane protein 2C)
- IGF1 (insulin like growth factor 1)
- SOAT1 (sterol O-acyltransferase 1)
- BACE2 (beta-secretase 2)
- PLCB1 (phospholipase C beta 1)
- NECAB3 (N-terminal EF-hand calcium binding protein 3)
- MESD (mesoderm development LRP chaperone)
- TM9SF2 (transmembrane 9 superfamily member 2)
- ABCA2 (ATP binding cassette subfamily A member 2)
- TCF7L2 (transcription factor 7 like 2)
- NECAB1 (N-terminal EF-hand calcium binding protein 1)
- RAMP1 (receptor activity modifying protein 1)
- ITM2A (integral membrane protein 2A)
- CTNNB1 (catenin beta 1)
- PXYLP1 (2-phosphoxylose phosphatase 1)
- NECAB2 (N-terminal EF-hand calcium binding protein 2)
- ACOT8 (acyl-CoA thioesterase 8)
- RECK (reversion inducing cysteine rich protein with kazal motifs)
- MGAT4D (MGAT4 family member D)
- ADAM10 (ADAM metallopeptidase domain 10)
- ITM2B (integral membrane protein 2B)

Identifier: GO:0010559
Parent terms: is a regulation of macromolecule biosynthetic process; is a regulation of glycoprotein metabolic process
Regulates: regulates glycoprotein biosynthetic process
Child terms with annotated genes: positive regulation of glycoprotein biosynthetic process (9); negative regulation of glycoprotein biosynthetic process (9); regulation of amyloid precursor protein biosynthetic process (12); regulation of protein O-linked glycosylation (4)
